GO term: hormone-mediated signaling pathway
Species: Macaca mulatta
Database: Gene Ontology annotations
Description: The series of molecular signals mediated by the detection of a hormone.
Identifier: GO:0009755
Synonyms: hormone mediated signalling
Parent terms: is a signal transduction; part of cellular response to hormone stimulus
Child terms with annotated genes: thyroid hormone receptor signaling pathway (3); adiponectin-activated signaling pathway (6); prolactin signaling pathway (3); somatostatin signaling pathway (6); steroid hormone receptor signaling pathway (49); retinoic acid receptor signaling pathway (15); vitamin D receptor signaling pathway (2)
Aspect: biological process
Evidence codes: IBA biological aspect of ancestor; IEA electronic annotation

Genes annotated directly (1):
- PPARD (peroxisome proliferator activated receptor delta): involved in, IEA; IBA

Genes annotated directly: involved in, IEA (13):
CRHR2, THRA, CRHR1, TRH, KDM3A, GNAQ, RXRA, LATS1, LATS2, NR1H3, ADIPOR1, AGRP, ASIP

Genes annotated directly: involved in, IBA (11):
- TSHR (thyroid stimulating hormone receptor)
- LGR6 (leucine rich repeat containing G protein-coupled receptor 6)
- NR5A2 (nuclear receptor subfamily 5 group A member 2)
- NR5A1 (nuclear receptor subfamily 5 group A member 1)
- FSHR (follicle stimulating hormone receptor)
- NR1D1 (nuclear receptor subfamily 1 group D member 1)
- OSTN (osteocrin)
- NR1D2 (nuclear receptor subfamily 1 group D member 2)
- RXFP2 (relaxin family peptide receptor 2)
- LHCGR (luteinizing hormone/choriogonadotropin receptor)
- RXFP1 (relaxin family peptide receptor 1)

Genes annotated directly: involved in, IBA; IEA (4):
PPARG CRHBP PPARA GHSR

Further genes annotated to more specific terms (68):
ABHD2 ACTN4 ADIPOQ ADIPOR2 APPL1 APPL2 AR C1H1orf116 CALCOCO1 CCDC62 CST11 DDX17 DDX5 ESR1 ESR2 ESRRA ESRRB ESRRG GPER1 KDM4C LOC722315 MED1 NCOA1 NCOA3 NEDD4
NKX3-1 NR2E3 NR3C1 NR3C2 OR51E2 PADI2 PAQR7 PAQR8 PARK7 PGR PHB1 POU4F2 PPARGC1B PRKAA2 PRL PRLR PTF1A RARA RARB RARG RELA RHOXF1 RWDD1 RXRB RXRG
SAFB SNW1 SRC SST SSTR1 SSTR2 SSTR3 SSTR4 SSTR5 THRB TMF1 TRIP4 UBE3A UBR5 VDR WBP2 ZDHHC7 ZMIZ1
